Disease: trichothiodystrophy 5, nonphotosensitive
Species: Homo sapiens
Database: GenCC gene-disease validity submissions
Identifier: MONDO:0010495

Genes (1):
- RNF113A (ring finger protein 113A): limited (x-linked, Ambry Genetics); limited (x-linked, Genomics England PanelApp); moderate (x-linked, Illumina) PMID:15256591 PMID:24026126; strong (x-linked, Labcorp Genetics (formerly Invitae)) PMID:25612912 PMID:31793730; 2 more
